Organism: Rattus norvegicus
Source: Alliance of Genome Resources disease annotations
Evidence codes: IEA electronic annotation

Associated genes (1):
- Wt1 (WT1 transcription factor): implicated via orthology, IEA based on WT1 (Hsa)

Disease: nephrotic syndrome type 4
A familial nephrotic syndrome that has material basis in heterozygous mutation in the WT1 gene on chromosome 11p13.
Identifier: DOID:0080383
Synonyms: NPHS4
Parent terms: is a autosomal dominant disease; is a familial nephrotic syndrome
